microRNA set: inflammatory cell apoptotic process (GO:0006925)
Species: Rattus norvegicus
Database: miEAA, GO Annotations indirect mature

microRNAs (2):
rno-let-7i-5p rno-miR-21-5p
